Organism: Saccharomyces cerevisiae S288C
Source: Gene Ontology annotations
Aspect: molecular function
Evidence codes: IDA direct assay; IEA electronic annotation

Genes annotated directly (2):
- YDL124W (aldo-keto reductase superfamily protein): enables, IEA
- YIM1 (Yim1p): enables, IDA PMID:32967812

Further genes annotated to more specific terms (22):
- ADH7
- ORA1 (oxidoreductase)
- GCY1 (glycerol 2-dehydrogenase (NADP(+)) GCY1)
- GRE3 (trifunctional aldehyde reductase/xylose reductase/glucose 1-dehydrogenase (NADP(+)))
- ADH3
- YGL039W (carbonyl reductase (NADPH-dependent))
- HOM6
- ADH4
- SFA1
- SOR2 (L-iditol 2-dehydrogenase SOR2)
- YPR127W (pyridoxine 4-dehydrogenase)
- ARA1 (D-arabinose 1-dehydrogenase (NAD(P)(+)) ARA1)
- ADH5
- ARI1 (carbonyl reductase (NADPH-dependent) ARI1)
- IRC24 (sepiapterin reductase family protein IRC24)
- ADH6
- ADH1
- ADH2
- GRE2 (methylglyoxal reductase (NADPH-dependent) GRE2)
- SOR1 (L-iditol 2-dehydrogenase SOR1)
- YJR096W (aldo-keto reductase superfamily protein)
- YPR1 (trifunctional aldehyde reductase/carbonyl reductase (NADPH)/glucose 1-dehydrogenase (NADP(+)) YPR1)

GO term: alcohol dehydrogenase [NAD(P)+] activity
Catalysis of the reaction: an alcohol + NAD(P)+ = an aldehyde or ketone + NAD(P)H + H+.
Identifier: GO:0018455
Parent terms: is a oxidoreductase activity, acting on the CH-OH group of donors, NAD or NADP as acceptor
Child terms with annotated genes: alcohol dehydrogenase (NAD+) activity (10); alcohol dehydrogenase (NADP+) activity (14); 3-methylbutanal reductase [NAD(P)H] activity (3)
